resistance to chemicals: decreased (nevirapine)
Saccharomyces cerevisiae S288C, Saccharomyces Genome Database phenotype annotations

Parent terms: is a resistance to chemicals: decreased

Genes whose perturbation gives this phenotype (11):
- VHS3 (phosphopantothenoylcysteine decarboxylase complex subunit VHS3): null, heterozygous diploid, systematic mutation set PMID:14718172
- RIM21 (Rim21p): null, heterozygous diploid, systematic mutation set PMID:14718172
- GPT2 (bifunctional glycerol-3-phosphate/glycerone-phosphate O-acyltransferase GPT2): null, heterozygous diploid, systematic mutation set PMID:14718172
- MTQ2 (S-adenosylmethionine-dependent methyltransferase): null, heterozygous diploid, systematic mutation set PMID:14718172
- UBP6 (ubiquitin-specific protease UBP6): null, heterozygous diploid, systematic mutation set PMID:14718172
- DID4 (ESCRT-III subunit protein DID4): null, heterozygous diploid, systematic mutation set PMID:14718172
- PIM1 (ATP-dependent Lon protease PIM1): null, heterozygous diploid, systematic mutation set PMID:14718172
- TVP15 (Tvp15p): null, heterozygous diploid, systematic mutation set PMID:14718172
- GSY2 (glycogen (starch) synthase GSY2): null, heterozygous diploid, systematic mutation set PMID:14718172
- RAD34 (Rad34p): null, heterozygous diploid, systematic mutation set PMID:14718172
- FMP30 (N-acetylphosphatidylethanolamine-hydrolyzing phospholipase D): null, heterozygous diploid, systematic mutation set PMID:14718172
